Kinase: CAMK2D (calcium/calmodulin dependent protein kinase II delta)
Organism: Homo sapiens
Source: KEA3, mentha library
Content: binding partners from mentha

Interacting proteins (146):
ABI1, ABI2, AIM2, ALAS1, AMER1, AP2A2, APBA2, APPBP2, ARHGAP25, ARL2BP, ARRB2, BANP, BAP1, BIRC6, BOD1L1, BTF3, CAMK2A, CAMK2B, CAMK2D, CAMK2G, CAMSAP1, CDK5RAP3, CDKN1A, CEP170, CEP76,
CTNND1, CUL7, CXXC1, CYFIP1, CYFIP2, CYLD, DACT2, DBNL, DDHD1, DIDO1, DNAH14, DNAL4, DNMBP, DOCK7, DPH1, DTL, DVL2, ECHS1, EIF4B, ELP3, EPHA10, FAM171B, FBLIM1, FKBP1B, FKBP5,
FLNB, FNDC3B, FXR2, GPRASP1, GRB2, HAUS2, HCFC1, HDAC4, HNMT, HSP90AA1, HSP90AB1, HSPA8, IFNGR2, IKBKG, INPPL1, IQCF1, ITPR1, ITPR2, JUN, KANSL3, KBTBD2, KIF3C, KIFAP3, LIN54, LMTK2,
MAGEB4, MAGED1, MAP7, MOAP1, MOK, MRM2, MRPL11, MTA2, MTG1, MYC, MYLK, N4BP2, NACAD, NCKAP1, NDUFA8, NEDD1, NEK1, NEURL4, NIN, OGT, PEX5, PIP5K1A, PJA2, PPFIBP1, PUSL1,
RBM42, RBPJ, RCHY1, REC8, RELA, RNF4, RPS18, RPS4X, SCRN2, SENP5, SETD1A, SMC1A, SMC3, SMN2, SPATA24, SPATA2L, SRPK1, STAT2, STIP1, SUMO1P1, TBK1, TFCP2, THUMPD3, TIRAP, TNPO2,
TNPO3, TP53INP1, TPRN, TRMT61A, TSHR, TSR3, TTC5, UBR5, UNG, UNK, USP13, VARS1, WASF2, WASF3, WBP2, WDR76, WNT4, ZBTB2, ZNF843, ZRANB3, ZYX
